Organism: Homo sapiens
Source: GTRD 20.06 (part 10 of 13)
Method: at least one ChIP-seq meta-cluster of the factor in the promoter, -1000 to +100 bp from the transcription start site

Bound genes, continued:
LYRM9 LYSET LYSMD1 LYSMD2 LYSMD3 LYSMD4 LYST LYST-AS1 LYVE1 LYZ LZIC LZTFL1 LZTR1 LZTS1 LZTS2 LZTS3 M1AP M6PR MAB21L2 MAB21L3 MAB21L4 MACC1 MACC1-AS1 MACC1-OT1 MACF1
MACIR MACO1 MACROD1 MACROD2 MACROD2-AS1 MACROH2A1 MACROH2A2 MAD1L1 MAD2L1 MAD2L1BP MAD2L2 MADCAM1 MADD MADD-AS1 MAEA MAEL MAF MAF1 MAFA MAFA-AS1 MAFB MAFF MAFG MAFG-AS1 MAFK
MAG MAGEA1 MAGEA12 MAGEB1 MAGEB2 MAGEB4 MAGED1 MAGED2 MAGEE1 MAGEE2 MAGEF1 MAGEH1 MAGEL2 MAGI1 MAGI1-IT1 MAGI2 MAGI2-AS3 MAGI3 MAGIX MAGOH MAGOH-DT MAGOHB MAGT1 MAHAC MAIP1
MAJIN MAK MAK16 MAL MAL2 MALAT1 MALL MALRD1 MALRD1-AS1 MALSU1 MALT1 MALT1-AS1 MAMDC2 MAMDC2-AS1 MAMDC4 MAML1 MAML2 MAML3 MAMLD1 MAMSTR MAN1A1 MAN1A2 MAN1B1 MAN1B1-DT MAN1C1
MAN2A1 MAN2A2 MAN2B1 MAN2B2 MAN2C1 MANBA MANBAL MANCR MANEA MANEA-DT MANEAL MANEALP1 MANF MANSC1 MANSC4 MAOA MAOB MAP10 MAP1A MAP1B MAP1LC3A MAP1LC3B MAP1LC3B2 MAP1S MAP2
MAP2K1 MAP2K2 MAP2K3 MAP2K4 MAP2K4P1 MAP2K5 MAP2K5-DT MAP2K6 MAP2K7 MAP3K1 MAP3K10 MAP3K11 MAP3K12 MAP3K13 MAP3K14 MAP3K15 MAP3K19 MAP3K2 MAP3K2-DT MAP3K20 MAP3K20-AS1 MAP3K21 MAP3K3 MAP3K4 MAP3K4-AS1
MAP3K5 MAP3K6 MAP3K7 MAP3K7CL MAP3K8 MAP3K9 MAP3K9-DT MAP4 MAP4K1 MAP4K1-AS1 MAP4K2 MAP4K3 MAP4K3-DT MAP4K4 MAP4K5 MAP6 MAP6D1 MAP7 MAP7-AS1 MAP7D1 MAP7D2 MAP7D3 MAP9 MAPDA MAPK1
MAPK10 MAPK11 MAPK12 MAPK13 MAPK14 MAPK15 MAPK1IP1L MAPK3 MAPK4 MAPK6 MAPK6-DT MAPK7 MAPK8 MAPK8IP1 MAPK8IP2 MAPK8IP3 MAPK8IP3-AS1 MAPK9 MAPK9-DT MAPKAP1 MAPKAPK2 MAPKAPK3 MAPKAPK5 MAPKAPK5-AS1 MAPKAPK5P1
MAPKBP1 MAPRE1 MAPRE2 MAPRE3 MAPRE3-AS1 MAPT MAPT-IT1 MARCHF1 MARCHF10 MARCHF10-AS1 MARCHF10-DT MARCHF11 MARCHF11-AS1 MARCHF2 MARCHF3 MARCHF4 MARCHF5 MARCHF6 MARCHF6-DT MARCHF7 MARCHF8 MARCHF9 MARCKS MARCKSL1 MARCO
MARCOL MARF1 MARK1 MARK2 MARK2P11 MARK2P19 MARK2P7 MARK3 MARK4 MARS1 MARS2 MARVELD1 MARVELD2 MARVELD3 MAS1 MAS1L MASCRNA MASP1 MASP2 MAST1 MAST2 MAST3 MAST4 MASTL MAT1A
MAT2A MAT2B MATCAP1 MATCAP2 MATK MATN1 MATN1-AS1 MATN2 MATN3 MATN4 MATR3 MAU2 MAVS MAX MAX-AS1 MAZ MB MBD1 MBD2 MBD3 MBD3L1 MBD4 MBD5 MBD6 MBIP
MBL1P MBL2 MBL3P MBLAC1 MBLAC2 MBNL1 MBNL1-AS1 MBNL2 MBNL3 MBOAT1 MBOAT2 MBOAT4 MBOAT7 MBP MBTD1 MBTPS1 MBTPS2 MC1R MC2R MC3R MC4R MC5R MCAM MCAT MCC
MCCC1 MCCC2 MCEE MCEMP1 MCF2 MCF2L MCF2L2 MCF2L2P1 MCFD2 MCFD2-AS1 MCHR1 MCHR2 MCIDAS MCL1 MCM10 MCM2 MCM3 MCM3AP MCM3AP-AS1 MCM4 MCM5 MCM6 MCM7 MCM8 MCM8-AS1
MCM9 MCMBP MCMDC2 MCOLN1 MCOLN2 MCOLN3 MCPH1 MCPH1-DT MCRIP1 MCRIP2 MCRS1 MCTP1 MCTP2 MCTS1 MCTS2 MCU MCUB MCUR1 MCUR1-AS1 MDC1 MDC1-AS1 MDFI MDFIC MDFIC2 MDGA1
MDGA2 MDH1 MDH1B MDH2 MDK MDM2 MDM4 MDN1 MDP1 MDS2 ME1 ME2 ME3 MEA1 MEAF6 MEAK7 MECOM MECP2 MECR MED1 MED10 MED11 MED12 MED12L MED13
MED13L MED14 MED15 MED15P9 MED16 MED17 MED18 MED19 MED20 MED21 MED22 MED23 MED24 MED25 MED26 MED27 MED28 MED28-DT MED28P2 MED28P6 MED29 MED30 MED31 MED4 MED6
MED7 MED8 MED9 MEDAG MEF2A MEF2C MEF2C-AS1 MEF2C-AS2 MEF2D MEG3 MEGF10 MEGF11 MEGF6 MEGF8 MEGF9 MEI1 MEIG1 MEIKIN MEIOB MEIOC MEIOSIN MEIS1 MEIS1-AS2 MEIS2 MEIS3
MEIS3P2 MELK MELTF MELTF-AS1 MEMO1 MEMO1P4 MEN1 MEOX1 MEOX2 MEP1A MEP1B MEPCE MERTK MESD MESDP1 MESP1 MESP2 MEST MESTIT1 MET METAP1 METAP1D METAP2 Metazoa_SRP METRN
METRNL METTL1 METTL13 METTL14 METTL14-DT METTL15 METTL16 METTL17 METTL18 METTL21A METTL22 METTL23 METTL24 METTL25 METTL25B METTL26 METTL27 METTL2A METTL2B METTL3 METTL4 METTL5 METTL5P1 METTL5P3 METTL6
METTL8 METTL9 MEX3A MEX3B MEX3C MEX3D MFAP1 MFAP2 MFAP3 MFAP4 MFAP5 MFF MFF-DT MFGE8 MFHAS1 MFN1 MFN2 MFNG MFRP MFSD1 MFSD11 MFSD12 MFSD2B MFSD6 MFSD8
MGA MGAM MGAM2 MGARP MGAT1 MGAT2 MGAT3 MGAT4A MGAT4B MGAT4D MGAT4EP MGAT5 MGAT5B MGC12916 MGC16275 MGLL MGME1 MGMT MGP MGRN1 MGST1 MGST2 MGST3 MHENCR MIA
MIA2 MIA2-AS1 MIA3 MIAT MIATNB MIB1 MIB2 MICA MICA-AS1 MICAL1 MICAL2 MICAL3 MICALL1 MICALL2 MICB MICF MICOS10 MICOS10-DT MICOS13 MICU1 MICU2 MICU3 MID1 MID1IP1 MID2
MIDEAS MIDEAS-AS1 MIDN MIEF1 MIEF2 MIEN1 MIER1 MIER2 MIER3 MIF MIF4GD MIF4GD-DT MIGA1 MIGA2 MIIP MILIP MILR1 MIMS1 MIMS2 MINAR1 MINAR2 MINCR MINDY1 MINDY2 MINDY2-DT
MINDY3 MINDY4 MINDY4B MINK1 MINPP1 MIOS MIP MIPEP MIPEPP3 MIPOL1 MIR1-1 MIR100HG MIR101-1 MIR103A2 MIR103B2 MIR106AHG MIR106B MIR107 MIR1180 MIR1183 MIR1185-1 MIR1185-2 MIR1193 MIR1205 MIR1206
MIR1207 MIR1208 MIR1225 MIR1229 MIR122HG MIR1231 MIR1237 MIR1238 MIR124-1HG MIR124-2HG MIR1244-2 MIR1244-3 MIR1245B MIR1249 MIR1250 MIR1255A MIR1256 MIR1258 MIR125B1 MIR126 MIR1260A MIR1260B MIR1261 MIR1265 MIR1273C
MIR1273H MIR1275 MIR1278 MIR128-1 MIR128-2 MIR1282 MIR1283-2 MIR1284 MIR1285-2 MIR1288 MIR1289-1 MIR129-2 MIR1291 MIR1293 MIR1296 MIR1297 MIR1299 MIR1301 MIR1302-3 MIR1302-4 MIR130A MIR130AHG MIR132 MIR1322 MIR134
MIR135A1 MIR137HG MIR138-1 MIR141 MIR142HG MIR145 MIR1470 MIR148A MIR148B MIR149 MIR150 MIR151A MIR151B MIR152 MIR153-1 MIR1537 MIR1538 MIR155HG MIR1587 MIR16-1 MIR17HG MIR181A1 MIR181A2HG MIR181B1 MIR181B2
MIR181C MIR181D MIR182 MIR184 MIR186 MIR187 MIR188 MIR190A MIR190B MIR191 MIR1910 MIR1913 MIR1915 MIR1915HG MIR193A MIR193B MIR193BHG MIR194-1 MIR194-2HG MIR196A1 MIR196A2 MIR1972-2 MIR1976 MIR199A1 MIR199A2
MIR199B MIR200A MIR200B MIR200C MIR200CHG MIR202HG MIR203A MIR205HG MIR206 MIR210 MIR210HG MIR211 MIR2113HG MIR2116 MIR2117HG MIR212 MIR215 MIR218-1 MIR219B MIR221 MIR223HG MIR22HG MIR2392 MIR23A MIR23B
MIR2467 MIR25 MIR26A1 MIR26A2 MIR27A MIR27B MIR28 MIR2909 MIR298 MIR300 MIR301A MIR301B MIR302A MIR302C MIR302CHG MIR302D MIR30A MIR30B MIR30C1 MIR30D MIR3116-1 MIR3116-2 MIR3121 MIR3122 MIR3124
MIR3125 MIR3126 MIR3128 MIR3130-2 MIR3131 MIR3135B MIR3139 MIR3140 MIR3142HG MIR3143 MIR3145 MIR3148 MIR3149 MIR3150A MIR3150BHG MIR3153 MIR3154 MIR3155A MIR3155B MIR3157 MIR3160-1 MIR3160-2 MIR3161 MIR3163 MIR3165
MIR3169 MIR3173 MIR3174 MIR3177 MIR3178 MIR3180-4 MIR3180-5 MIR3181 MIR3185 MIR3187 MIR3188 MIR3189 MIR3190 MIR3193 MIR3194 MIR3195 MIR3199-2 MIR31HG MIR3202-2 MIR320A MIR324 MIR326 MIR328 MIR335 MIR337
MIR33B MIR340 MIR342 MIR345 MIR346 MIR34AHG MIR34B MIR34C MIR3591 MIR3609 MIR3611 MIR3613 MIR3616 MIR3621 MIR3646 MIR3649 MIR3651 MIR3657 MIR3659 MIR3659HG MIR365A MIR365BHG MIR3661 MIR3662 MIR3663
MIR3667 MIR3667HG MIR3671 MIR3677 MIR3678 MIR3679 MIR3681HG MIR3684 MIR3686 MIR3688-2 MIR369 MIR371A MIR372 MIR374A MIR375 MIR376A2 MIR376B MIR376C MIR378A MIR378D1 MIR378D2HG MIR378E MIR378G MIR378H MIR378J
MIR381 MIR382 MIR384 MIR3908 MIR3909 MIR3912 MIR3913-1 MIR3915 MIR3921 MIR3925 MIR3926-2 MIR3928 MIR3929 MIR3934 MIR3935 MIR3936 MIR3936HG MIR3938 MIR3939 MIR3943 MIR3944 MIR3945HG MIR3976 MIR3976HG MIR409
MIR410 MIR412 MIR425 MIR4251 MIR4252 MIR4253 MIR4254 MIR4256 MIR4257 MIR4258 MIR4259 MIR4263 MIR4264 MIR4266 MIR4276 MIR4277 MIR4278 MIR4279 MIR4284 MIR4286 MIR4288 MIR4289 MIR429 MIR4290 MIR4290HG
MIR4293 MIR4297 MIR4300HG MIR4304 MIR4307HG MIR4309 MIR4310 MIR4311 MIR4312 MIR4314 MIR4316 MIR4317 MIR4319 MIR4322 MIR4323 MIR4324 MIR4326 MIR433 MIR4420 MIR4421 MIR4422 MIR4422HG MIR4425 MIR4427 MIR4432HG
MIR4433A MIR4434 MIR4435-1 MIR4435-2 MIR4435-2HG MIR4436A MIR4437 MIR4439 MIR4441 MIR4446 MIR4448 MIR4449 MIR4450 MIR4453HG MIR4455 MIR4456 MIR4458HG MIR4460 MIR4465 MIR4466 MIR4470 MIR4472-1 MIR4472-2 MIR4473 MIR4476
MIR4477A MIR4479 MIR4482 MIR4484 MIR4486 MIR4487 MIR4492 MIR4495 MIR4497 MIR4498 MIR449C MIR4500HG MIR4502 MIR4504 MIR4505 MIR4507 MIR4508 MIR4511 MIR4512 MIR4513 MIR4514 MIR4515 MIR4519 MIR4520-1 MIR4520-2
MIR4521 MIR4522 MIR4524A MIR4525 MIR4527 MIR4530 MIR4531 MIR4536-1 MIR4538 MIR4539 MIR454 MIR4540 MIR4633 MIR4634 MIR4636 MIR4637 MIR4638 MIR4641 MIR4642 MIR4644 MIR4645 MIR4648 MIR4650-1 MIR4654 MIR4655
MIR4656 MIR4659A MIR4659B MIR4660 MIR4661 MIR4662A MIR4663 MIR4664 MIR4665 MIR4666A MIR4666B MIR4672 MIR4674 MIR4676 MIR4678 MIR4679-1 MIR4679-2 MIR4681 MIR4682 MIR4685 MIR4689 MIR4690 MIR4692 MIR4694 MIR4695
MIR4696 MIR4697HG MIR4703 MIR4705 MIR4706 MIR4708 MIR4710 MIR4711 MIR4714 MIR4715 MIR4716 MIR4726 MIR4727 MIR4728 MIR4729 MIR4730 MIR4731 MIR4733 MIR4733HG MIR4734 MIR4736 MIR4737 MIR4740 MIR4742 MIR4743
MIR4744 MIR4746 MIR4748 MIR4752 MIR4753 MIR4754 MIR4755 MIR4757 MIR4766 MIR4767 MIR4769 MIR4774 MIR4776-2 MIR4777 MIR4779 MIR4780 MIR4783 MIR4787 MIR4794 MIR4795 MIR4796 MIR4799 MIR4803 MIR483 MIR486-1
MIR486-2 MIR487B MIR490 MIR491 MIR494 MIR495 MIR4999 MIR499A MIR5003 MIR5008 MIR5009 MIR501 MIR504 MIR505 MIR506 MIR507 MIR5087 MIR5088 MIR5091 MIR5093 MIR5094 MIR511 MIR512-1 MIR515-1 MIR515-2
MIR516A1 MIR517C MIR5188 MIR518A2 MIR518C MIR518F MIR5191 MIR5192 MIR5194 MIR5195 MIR5197 MIR520A MIR520B MIR520E MIR520G MIR520H MIR526A2 MIR532 MIR541 MIR543 MIR545 MIR548A3 MIR548AC MIR548AG2 MIR548AK
MIR548AL MIR548AM MIR548AQ MIR548AU MIR548AW MIR548AX MIR548B MIR548C MIR548D1 MIR548F1 MIR548H1 MIR548H2 MIR548H3 MIR548H4 MIR548T MIR548V MIR548X2 MIR548XHG MIR548Z MIR549A MIR550A3 MIR550B1 MIR551B MIR556 MIR557
MIR558 MIR5581 MIR5582 MIR5583-1 MIR5584 MIR5587 MIR5588 MIR5589 MIR559 MIR5591 MIR563 MIR567 MIR5680 MIR5681A MIR5682 MIR5684 MIR5685 MIR5689HG MIR569 MIR5690 MIR5691 MIR5692B MIR5695 MIR5696 MIR5700
MIR5702 MIR5707 MIR5708 MIR573 MIR5739 MIR574 MIR575 MIR5787 MIR583 MIR583HG MIR584 MIR587 MIR589 MIR591 MIR597 MIR599 MIR600HG MIR601 MIR602 MIR604 MIR605 MIR6068 MIR6069 MIR607 MIR6070
MIR6071 MIR6072 MIR6075 MIR6076 MIR6077 MIR6078 MIR6079 MIR6081 MIR6089 MIR609 MIR6090 MIR6124 MIR6128 MIR6131 MIR615 MIR616 MIR618 MIR619 MIR620 MIR623 MIR625 MIR626 MIR634 MIR638 MIR641
MIR643 MIR646 MIR647 MIR648 MIR649 MIR6499 MIR6500 MIR6504 MIR6509 MIR6512 MIR6515 MIR654 MIR659 MIR6715A MIR6715B MIR6719 MIR6726 MIR6728 MIR6730 MIR6731 MIR6735 MIR6737 MIR6738 MIR6740 MIR6752
MIR6754 MIR6760 MIR6763 MIR6766 MIR6775 MIR6776 MIR6777 MIR6780A MIR6781 MIR6784 MIR6786 MIR6790 MIR6793 MIR6796 MIR6797 MIR6801 MIR6806 MIR6809 MIR6811 MIR6812 MIR6813 MIR6814 MIR6815 MIR6818 MIR6819
MIR6821 MIR6829 MIR6830 MIR6832 MIR6835 MIR6841 MIR6846 MIR6851 MIR6853 MIR6854 MIR6856 MIR6860 MIR6864 MIR6865 MIR6868 MIR6870 MIR6871 MIR6874 MIR6876 MIR6877 MIR6880 MIR6881 MIR6882 MIR6889 MIR6891
MIR6892 MIR6893 MIR7-2 MIR7-3 MIR7-3HG MIR7152 MIR7153 MIR7155 MIR7156 MIR7160 MIR759 MIR760 MIR762 MIR762HG MIR764 MIR769 MIR770 MIR7843 MIR7845 MIR7848 MIR7849 MIR7851 MIR7852 MIR7853 MIR7973-2
MIR7974 MIR7977 MIR802 MIR8052 MIR8053 MIR8055 MIR8058 MIR8059 MIR8060 MIR8062 MIR8064 MIR8066 MIR8070 MIR8073 MIR8074 MIR8075 MIR8077 MIR8079 MIR8086 MIR8089 MIR873 MIR875 MIR877 MIR885 MIR887
MIR889 MIR892A MIR892B MIR9-1 MIR9-1HG MIR9-3HG MIR924 MIR924HG MIR93 MIR933 MIR941-1 MIR941-2 MIR941-3 MIR941-4 MIR941-5 MIR942 MIR95 MIR99AHG MIRLET7A2 MIRLET7D MIRLET7G MIRLET7I MIRLET7IHG MIS12 MIS18A
MIS18A-AS1 MIS18BP1 MISFA MISO1 MISP3 MITD1 MITF MIX23 MIXL1 MKI67 MKKS MKLN1 MKLN1-AS MKNK1 MKNK2 MKRN1 MKRN2 MKRN2OS MKRN3 MKRN7P MKS1 MKX MLANA MLC1 MLEC
MLF1 MLF1-DT MLF2 MLH1 MLH3 MLIP-IT1 MLKL MLLT1 MLLT10 MLLT10P2 MLLT11 MLLT3 MLLT6 MLN MLNR MLPH MLST8 MLX MLXIP MLXIPL MLYCD MMAB MMACHC MMADHC MMADHC-DT
MMD MME MMEL1 MMP1 MMP10 MMP11 MMP12 MMP12P1 MMP13 MMP14 MMP15 MMP16 MMP17 MMP19 MMP2 MMP20 MMP20-AS1 MMP21 MMP23B MMP24 MMP24OS MMP25 MMP26 MMP28 MMP7
MMP8 MMP9 MMRN1 MMRN2 MMS19 MMS22L MMUT MN1 MNAT1 MND1 MNDA MNMIP1 MNS1 MNT MNX1 MOAP1 MOB1A MOB1B MOB3A MOB3B MOB3C MOB4 MOBP MOCOS MOCS2
MOCS2-DT MOCS3 MOG MOGAT2 MOGAT3 MOGS MOK MON1A MON1B MON2 MON2-AS1 MORC1 MORC2 MORC2-AS1 MORC3 MORC4 MORF4L1 MORF4L2 MORN1 MORN2 MORN3 MORN4 MORN5 MOS MOSMO
MOSPD1 MOSPD2 MOSPD3 MOV10 MOV10L1 MOXD1 MOXD2P MPC1 MPC1L MPC2 MPDU1 MPDU1-AS1 MPDZ MPEG1 MPG MPHOSPH10 MPHOSPH10P1 MPHOSPH6 MPHOSPH8 MPHOSPH9 MPI MPIG6B MPL MPLKIP MPND
MPO MPP1 MPP2 MPP3 MPP4 MPP7 MPPE1 MPPE1P2 MPPED1 MPPED2 MPRIP MPST MPV17 MPV17L MPV17L2 MPZ MPZL1 MPZL2 MPZL3 MR1 MRAP MRAP-AS1 MRAP2 MRAS MRC2
MRE11 MREG MREGP1 MRFAP1 MRFAP1L1 MRFAP1L2 MRGBP MRGPRE MRGPRF MRGPRF-AS1 MRGPRG-AS1 MRGPRX1 MRGPRX2 MRI1 MRLN MRM1 MRM2 MRM3 MRM3P1 MRM3P2 MRNIP MRNIP-DT MRO MROCKI MROH1
MROH2A MROH3P MROH5 MROH6 MROH7 MROH7-TTC4 MROH8 MROH9 MRPL1 MRPL10 MRPL11 MRPL12 MRPL13 MRPL14 MRPL15 MRPL16 MRPL17 MRPL18 MRPL19 MRPL2 MRPL20 MRPL20-AS1 MRPL21 MRPL22 MRPL24
MRPL27 MRPL28 MRPL2P1 MRPL3 MRPL30 MRPL32 MRPL33 MRPL34 MRPL35 MRPL36 MRPL37 MRPL38 MRPL39 MRPL4 MRPL40 MRPL40P1 MRPL41 MRPL42 MRPL42P6 MRPL43 MRPL44 MRPL45 MRPL46 MRPL47 MRPL48
MRPL49 MRPL49P1 MRPL50 MRPL51 MRPL52 MRPL53 MRPL53P1 MRPL54 MRPL55 MRPL57 MRPL57P1 MRPL57P3 MRPL57P6 MRPL57P7 MRPL57P8 MRPL58 MRPL9 MRPS10 MRPS11 MRPS12 MRPS14 MRPS15 MRPS15P1 MRPS16 MRPS16P3
MRPS17 MRPS18A MRPS18B MRPS18C MRPS18CP7 MRPS2 MRPS21 MRPS21P8 MRPS22 MRPS23 MRPS24 MRPS25 MRPS26 MRPS27 MRPS28 MRPS30 MRPS30-DT MRPS31 MRPS31P5 MRPS33 MRPS34 MRPS35 MRPS35P2 MRPS36P3 MRPS5
MRPS5P4 MRPS6 MRPS6P1 MRPS7 MRPS9 MRPS9-AS1 MRPS9-AS2 MRRF MRS2 MRS2P1 MRTFA MRTFB MRTO4 MS4A1 MS4A10 MS4A12 MS4A13 MS4A14 MS4A18 MS4A3 MS4A4A MS4A4E MS4A5 MS4A6A MS4A6E
MS4A7 MSANTD1 MSANTD2 MSANTD2-AS1 MSANTD2P1 MSANTD3 MSANTD4 MSC MSC-AS1 MSGN1 MSH2 MSH3 MSH4 MSH5 MSH5-SAPCD1 MSH6 MSI1 MSI2 MSL1 MSL2 MSL3 MSL3P1 MSLN MSLNL MSMB
MSMO1 MSMP MSN MSR1 MSRA MSRB1 MSRB2 MSRB3 MSS51 MST1 MST1L MST1R MSTO1 MSX1 MT-ATP6 MT-ATP8 MT-CO1 MT-CO2 MT-CO3 MT-CYB MT-ND1 MT-ND2 MT-ND3 MT-ND4 MT-ND4L
MT-ND5 MT-ND6 MT-RNR1 MT-RNR2 MT-TA MT-TC MT-TD MT-TE MT-TF MT-TG MT-TH MT-TI MT-TK MT-TL1 MT-TL2 MT-TM MT-TN MT-TP MT-TQ MT-TR MT-TS1 MT-TS2 MT-TT MT-TV MT-TW
MT-TY MT1A MT1F MT1G MT1JP MT1M MT1P3 MT1X MT2A MT3 MTA1 MTA1-DT MTA2 MTA3 MTA3P1 MTAP MTARC1 MTARC2 MTATP6P1 MTATP6P13 MTATP6P14 MTATP6P26 MTATP6P27 MTATP6P30 MTATP8P1
MTBP MTCH1 MTCH2 MTCH2P2 MTCH2P3 MTCH2P4 MTCL1 MTCL2 MTCL3 MTCO1P11 MTCO1P12 MTCO1P20 MTCO1P31 MTCO1P4 MTCO1P43 MTCO1P45 MTCO1P5 MTCO1P55 MTCO1P6 MTCO1P8 MTCO1P9 MTCO2P12 MTCO2P20 MTCO2P31 MTCO2P32
MTCO2P33 MTCO2P4 MTCO2P5 MTCO3P12 MTCO3P15 MTCO3P16 MTCO3P2 MTCO3P20 MTCO3P21 MTCO3P22 MTCO3P23 MTCO3P30 MTCO3P38 MTCO3P44 MTCP1 MTCYBP11 MTCYBP18 MTCYBP31 MTDH MTDHP1 MTDHP2 MTDHP3 MTDHP4 MTERF1 MTERF2
MTERF3 MTERF4 MTF1 MTF2 MTFMT MTFP1 MTFR1 MTFR1L MTFR2 MTG1 MTG2 MTHFD1 MTHFD1L MTHFD1P1 MTHFD2 MTHFD2L MTHFD2P1 MTHFD2P7 MTHFR MTHFS MTHFSD MTIF2 MTIF3 MTLN MTM1
MTMR1 MTMR10 MTMR11 MTMR12 MTMR14 MTMR2 MTMR3 MTMR4 MTMR6 MTMR7 MTMR8 MTMR9 MTMR9LP MTNAP1 MTND1P11 MTND1P14 MTND1P15 MTND1P24 MTND1P34 MTND2P14 MTND2P16 MTND2P22 MTND2P28 MTND2P33 MTND2P40
MTND2P5 MTND2P7 MTND2P9 MTND3P12 MTND3P19 MTND3P21 MTND3P25 MTND3P7 MTND3P9 MTND4LP12 MTND4LP23 MTND4LP26 MTND4LP30 MTND4LP5 MTND4P10 MTND4P12 MTND4P16 MTND4P27 MTND4P3 MTND5P10 MTND5P11 MTND5P14 MTND5P25 MTND5P27 MTND5P31
MTND5P33 MTND6P11 MTND6P2 MTND6P21 MTND6P4 MTNR1A MTNR1B MTO1 MTOR MTPAP MTPN MTR MTRES1 MTREX MTRF1 MTRF1L MTRF1LP1 MTRFR MTRR MTSS1 MTSS2 MTTP MTURN MTUS1 MTUS1-DT
MTUS2 MTX1 MTX1LP MTX2 MTX3 MUC1 MUC12 MUC13 MUC15 MUC16 MUC17 MUC19 MUC20 MUC21 MUC22 MUC3A MUC4 MUC5B MUC6 MUCL1 MUCL3 MUL1 MUPP MUS81 MUSK
MUTYH MVB12A MVB12B MVD MVK MVP MX1 MX2 MXD1 MXD3 MXD4 MXI1 MXRA7 MXRA8 MYADM MYB MYBBP1A MYBL1 MYBL2 MYBPC1 MYBPC2 MYBPC3 MYBPHL MYC MYCBP
MYCBP2 MYCBP2-AS1 MYCBPAP MYCL MYCL-AS1 MYCN MYCNOS MYCNUT MYCT1 MYD88 MYDGF MYEF2 MYEOV MYF5 MYG1 MYG1-AS1 MYH10 MYH11 MYH14 MYH15 MYH16 MYH2 MYH7 MYH7B MYH9
MYH9-DT MYL1 MYL11 MYL12-AS1 MYL12A MYL12B MYL3 MYL4 MYL5 MYL6 MYL6B MYL6B-AS1 MYL7 MYL9 MYLIP MYLK MYLK2 MYLK3 MYLK4 MYNN MYO10 MYO15A MYO15B MYO18A MYO18B
MYO19 MYO1A MYO1B MYO1B-AS1 MYO1C MYO1D MYO1D-DT MYO1E MYO1F MYO1G MYO1H MYO3A MYO3B MYO3B-AS1 MYO5A MYO5B MYO5C MYO6 MYO7A MYO7B MYO9A MYO9B MYOCD MYOCOS MYOF
MYOG MYOM1 MYOM2 MYOM3 MYORG MYOT MYOZ1 MYOZ3 MYPN MYPOP MYRF MYRF-AS1 MYRFL MYRIP MYSM1 MYT1L MYZAP MZB1 MZF1 MZT1 MZT2A MZT2B N4BP1 N4BP2 N4BP2L1
N4BP2L2 N4BP3 NAA10 NAA11 NAA15 NAA16 NAA20 NAA25 NAA30 NAA35 NAA38 NAA40 NAA50 NAA50P2 NAA60 NAA80 NAAA NAALAD2 NAALADL1 NAALADL2 NAALADL2-AS3 NAB1 NAB2 NABP1 NABP2
NACA NACA2 NACA4P NACAD NACAP10 NACAP5 NACC1 NACC2 NADK NADK2 NADK2-AS1 NADSYN1 NAE1 NAF1 NAGA NAGK NAGLU NAGPA NAGPA-AS1 NAGS NAIF1 NAIP NALCN NALCN-AS1 NALF1
NALT1 NAMPT NAMPT-AS1 NAMPTP1 NAMPTP2 NAMPTP3 NANOG NANOGNB NANOGP6 NANOS1 NANOS2 NANOS3 NANP NANS NAP1L1 NAP1L1P1 NAP1L2 NAP1L4 NAP1L4P3 NAP1L5 NAP1L5P1 NAPA NAPB NAPEPLD NAPG
NAPRT NAPSA NARF NARF-AS2 NARS1 NARS2 NARS2-AS1 NASP NAT1 NAT10 NAT14 NAT16 NAT8 NAT9 NATD1 NAV1 NAV2 NAV2-AS3 NAV3 NAXD NAXD-AS1 NAXE NAXEP1 NBAS NBDY
NBEA NBEAL1 NBEAL2 NBEAP4 NBN NBPF1 NBPF11 NBPF12 NBPF15 NBPF19 NBPF25P NBPF26 NBPF3 NBPF9 NBR1 NBR2 NCALD NCAM1 NCAM1-AS2 NCAM2 NCAN NCAPD2 NCAPD3 NCAPG NCAPG2
NCAPH NCAPH2 NCBP1 NCBP2 NCBP2-AS1 NCBP2AS2 NCBP2L NCBP3 NCDN NCEH1 NCF2 NCF4 NCF4-AS1 NCK1 NCK1-DT NCK2 NCKAP1 NCKAP1L NCKAP5-AS2 NCKAP5L NCKIPSD NCLN NCMAP NCOA1 NCOA2
NCOA3 NCOA4 NCOA5 NCOA5LP NCOA6 NCOA7 NCOA7-AS1 NCOR1 NCOR1P3 NCOR2 NCR1 NCR2 NCR3 NCR3LG1 NCS1 NCSTN NCSTNP1 NDC1 NDC80 NDE1 NDEL1 NDFIP1 NDFIP2 NDFIP2-AS1 NDNF
NDOR1 NDRG1 NDRG2 NDRG3 NDRG4 NDST1 NDST2 NDST3 NDST4 NDUFA1 NDUFA10 NDUFA11 NDUFA12 NDUFA12P1 NDUFA13 NDUFA2 NDUFA3 NDUFA3P2 NDUFA3P6 NDUFA5 NDUFA5P3 NDUFA6 NDUFA6-DT NDUFA7 NDUFA8
NDUFA8P1 NDUFA9 NDUFA9P1 NDUFAB1 NDUFAB1P1 NDUFAF1 NDUFAF2 NDUFAF3 NDUFAF4 NDUFAF5 NDUFAF6 NDUFAF7 NDUFAF8 NDUFB1 NDUFB10 NDUFB11 NDUFB2 NDUFB2-AS1 NDUFB2P1 NDUFB3 NDUFB4 NDUFB4P1 NDUFB4P10 NDUFB4P12 NDUFB4P2
NDUFB4P6 NDUFB4P9 NDUFB5 NDUFB5P1 NDUFB6 NDUFB7 NDUFB8 NDUFB9 NDUFB9P1 NDUFC1 NDUFC2 NDUFC2-KCTD14 NDUFS1 NDUFS2 NDUFS3 NDUFS4 NDUFS5 NDUFS6 NDUFS7 NDUFS8 NDUFV1 NDUFV1-DT NDUFV2 NDUFV2-AS1 NDUFV2P1
NDUFV3 NEAT1 NEB NEBL NECAB1 NECAB2 NECAB3 NECAP1 NECAP2 NECTIN1 NECTIN1-AS1 NECTIN2 NECTIN2P1 NECTIN3 NECTIN4 NEDD1 NEDD4 NEDD4L NEDD8 NEDD8-MDP1 NEDD9 NEFH NEFL NEFM NEGR1
NEIL1 NEIL2 NEIL3 NEK1 NEK10 NEK11 NEK2 NEK2-DT NEK3 NEK4 NEK5 NEK6 NEK7 NEK8 NEK9 NELFA NELFB NELFCD NELFE NELL1 NELL2 NEMF NEMP1 NEMP2 NEMP2-DT
NENF NENFP3 NEO1 NEPRO-AS1 NES NET1 NETO1 NETO2 NEU1 NEU3 NEURL1 NEURL1B NEURL2 NEURL3 NEURL4 NEUROD1 NEUROD2 NEUROD4 NEUROG1 NEUROG2 NEUROG2-AS1 NEUROG3 NEXMIF NEXN NEXN-AS1
NF1 NF1P12 NF1P6 NF2 NFAM1 NFASC NFAT5 NFATC1 NFATC2 NFATC2IP NFATC2IP-AS1 NFATC3 NFATC4 NFE2 NFE2L1 NFE2L1-DT NFE2L2 NFE2L3 NFE4 NFIA NFIA-AS1 NFIB NFIC NFIL3 NFIX
NFKB1 NFKB2 NFKBIA NFKBIB NFKBID NFKBIE NFKBIL1 NFKBIZ NFRKB NFS1 NFU1 NFX1 NFXL1 NFYA NFYB NFYC NGB NGDN NGEF NGF NGF-AS1 NGFR NGFR-AS1 NGLY1 NGRN
NHEJ1 NHERF1 NHERF2 NHLH2 NHLRC1 NHLRC2 NHLRC3 NHLRC4 NHP2 NHSL1 NHSL2 NHSL3 NIBAN1 NIBAN2 NIBAN3 NICN1 NICOL1 NID1 NID2 NIF3L1 NIFK NIFK-AS1 NIFKP4 NIFKP5 NIFKP6
NIFKP7 NIFKP9 NIM1K NIN NINJ1 NINJ2 NINJ2-AS1 NINL NIP7 NIPA1 NIPA2 NIPAL1 NIPAL2 NIPAL3 NIPAL4 NIPBL NIPSNAP1 NIPSNAP2 NIPSNAP3A NIPSNAP3B NISCH NIT1 NIT2 NKAIN1 NKAIN2
NKAIN3 NKAIN4 NKAP NKAPD1 NKAPL NKAPP1 NKD1 NKD2 NKG7 NKILA NKIRAS1 NKIRAS2 NKPD1 NKRF NKTR NKX1-2 NKX2-1 NKX2-5 NKX2-6 NKX2-8 NKX3-1 NKX3-2 NKX6-1 NKX6-3 NLE1
NLGN1 NLGN2 NLGN3 NLGN4X NLGN4Y NLK NLN NLRC3 NLRC4 NLRC5 NLRP1 NLRP11 NLRP12 NLRP14 NLRP2 NLRP3 NLRP4 NLRP5 NLRP6 NLRP7 NLRX1 NMB NMBR NMD3 NME1
NME1-NME2 NME2 NME3 NME4 NME5 NME6 NME7 NME8 NME9 NMI NMNAT1 NMNAT2 NMNAT3 NMRAL1 NMRK1 NMRK2 NMS NMT1 NMT2 NMU NMUR1 NMUR2 NNAT NNMT NNT
NOA1 NOAZFP NOB1 NOBOX NOC2L NOC2LP1 NOC3L NOC4L NOCT NOD1 NOD2 NODAL NOG NOL10 NOL11 NOL12 NOL3 NOL4 NOL4L NOL4L-DT NOL6 NOL7 NOL8 NOL9 NOLC1
NOM1 NOMO1 NOMO2 NONO NOP10 NOP14 NOP16 NOP2 NOP35P1 NOP53 NOP56 NOP58 NOP9 NOPCHAP1 NORAD NOS1 NOS1AP NOS2 NOS3 NOSIP NOSTRIN NOTCH1 NOTCH2 NOTCH2P1 NOTCH3
NOTCH4 NOTUM NOVA1 NOVA1-DT NOX1 NOX3 NOX4 NOX5 NOXA1 NOXO1 NOXRED1 NPAP1P6 NPAS1 NPAS2 NPAS3 NPAS4 NPAT NPB NPBWR2 NPC1 NPC1L1 NPC2 NPDC1 NPEPPS NPEPPSP1
NPFF NPFFR1 NPFFR2 NPHP1 NPHP3 NPHP3-ACAD11 NPHP3-AS1 NPHP4 NPHS1 NPHS2 NPIPB2 NPIPB8 NPL NPLOC4 NPM1 NPM1P39 NPM1P50 NPM2 NPM3 NPNT NPPA NPPA-AS1 NPPB NPPC NPR1
NPR2 NPR3 NPRL2 NPRL3 NPSR1-AS1 NPTN NPTN-IT1 NPTX1 NPTX2 NPTXR NPW NPY NPY1R NPY2R NPY6R NQO1 NQO1-DT NQO2 NQO2-AS1 NR0B2 NR1D1 NR1D2 NR1H2 NR1H3 NR1H4
NR1I2 NR1I3 NR2C1 NR2C2 NR2C2AP NR2E3 NR2F1 NR2F1-AS1 NR2F2 NR2F2-AS1 NR2F6 NR3C1 NR3C1P1 NR3C2 NR4A1 NR4A2 NR4A3 NR5A1 NR5A2 NR6A1 NRAD1 NRARP NRAS NRAV NRBF2
NRBP1 NRBP2 NRCAM NRDC NRDE2 NREP NREP-AS1 NREPP2 NRF1 NRG1 NRG1-IT1 NRG2 NRG3 NRG4 NRGN NRIP1 NRIP2 NRIP3 NRIP3-DT NRK NRL NRM NRN1 NRN1L NRP1
NRP2 NRROS NRSN1 NRSN2 NRSN2-AS1 NRTN NRXN1 NRXN1-DT NRXN2 NRXN3 NRXN3-AS2 NSA2 NSD1 NSD2 NSD3 NSDHL NSF NSFL1C NSG1 NSG2 NSL1 NSMAF NSMCE1 NSMCE1-DT NSMCE2
NSMCE3 NSMCE4A NSMF NSRP1 NSUN2 NSUN3 NSUN4 NSUN5 NSUN6 NSUN7 NT5C NT5C1A NT5C1B NT5C2 NT5C3A NT5C3AP1 NT5C3B NT5DC1 NT5DC2 NT5DC3 NT5DC4 NT5E NT5M NTAN1 NTAN1P2
NTAN1P3 NTAQ1 NTF3 NTF4 NTHL1 NTM NTM-AS2 NTM-AS3 NTMT1 NTMT2 NTN1 NTN3 NTN4 NTNG1 NTNG2 NTPCR NTRK1 NTRK2 NTRK3 NTRK3-AS1 NTS NTSR1 NTSR2 NUAK1 NUAK2
NUB1 NUBP1 NUBP2 NUBPL NUCB1 NUCB1-AS1 NUCB2 NUCKS1 NUCKS1P1 NUCLEOLIN NUDC NUDCD1 NUDCD2 NUDCD3 NUDT1 NUDT12 NUDT14 NUDT15 NUDT16 NUDT16-DT NUDT16L1 NUDT16L2P NUDT17 NUDT18 NUDT19
NUDT19P4 NUDT19P5 NUDT2 NUDT21 NUDT22 NUDT3 NUDT4 NUDT5 NUDT6 NUDT7 NUDT8 NUDT9 NUF2 NUFIP1 NUFIP2 NUGGC NUMA1 NUMA1-AS1 NUMBL NUP107 NUP133 NUP153 NUP155 NUP160 NUP188
NUP205 NUP210 NUP210L NUP210P1 NUP214 NUP35 NUP37 NUP42 NUP43 NUP50 NUP50-DT NUP54 NUP58 NUP62 NUP62CL NUP85 NUP88 NUP93 NUP93-DT NUP98 NUPR1 NUS1 NUSAP1 NUTF2 NUTF2P5
NUTM1 NUTM2A-AS1 NUTM2B-AS1 NVL NWD1 NWD2 NXF1 NXN NXPE1 NXPE3 NXPH1 NXPH2 NXPH3 NXPH4 NXT1 NXT2 NYAP1 NYAP2 NYNRIN NYX OAF OARD1 OAS1 OAS2 OAS3
OASL OASL2P OAT OAZ1 OAZ2 OAZ3 OBI1 OBI1-AS1 OBSCN OBSCN-AS1 OBSL1 OC90 OCA2 OCEL1 OCIAD1 OCIAD2 OCLN OCM OCRL OCSTAMP ODAD1 ODAD2 ODAD3 ODAD4 ODAM
ODAPH ODC1 ODF1 ODF2 ODF2-AS1 ODF2L ODR4 OFD1 OGA OGDH OGDHL OGFOD1 OGFOD2 OGFOD3 OGFR OGFR-AS1 OGFRL1 OGG1 OGN OGT OIP5 OIP5-AS1 OLA1 OLAH OLFM1
OLFM2 OLFM3 OLFML1 OLFML2A OLFML2B OLFML3 OLIG1 OLMALINC OLR1 OMA1 OMD OMP ONECUT1 ONECUT2 ONECUT3 OOEP OOEP-AS1 OOSP1P1 OOSP4B OPA1 OPA1-AS1 OPA3 OPALIN OPCML OPHN1
OPLAH OPN1SW OPN3 OPN4 OPRK1 OPRL1 OPRM1 OPRPN OPTC OPTN OR10A3 OR10AA1P OR10AE3P OR10C1 OR10D1P OR10G7 OR10G8 OR10G9 OR10H1 OR10H5 OR10J4 OR10J9P OR10K1 OR10K2 OR10Q2P
OR10U1P OR10V1 OR10Y1P OR11A1 OR11H6 OR11L1 OR12D3 OR13A1 OR13C6P OR13D3P OR13E1P OR13G1 OR13Z3P OR14A16 OR1F1 OR1F2P OR1J1 OR1J2 OR1J4 OR1K1 OR1M1 OR1N2 OR1X5P OR2A14 OR2A2
OR2AQ1P OR2AT1P OR2B11 OR2B2 OR2B7P OR2F2 OR2H1 OR2H2 OR2I1 OR2J3 OR2L1P OR2L6P OR2M1P OR2M2 OR2Q1P OR2T10 OR2T34 OR2T4 OR2U2P OR2V2 OR2W1 OR2W1-AS1 OR3A3 OR4C3 OR4D1
OR4D10 OR4D5 OR4F13P OR4F15 OR4F6 OR4H12P OR4K17 OR4K3 OR4N2 OR4P4 OR4X2 OR51A2 OR51A6P OR51A8P OR51C4P OR51D1 OR51F1 OR51F2 OR51F4P OR51G1 OR51H1 OR51I1 OR51I2 OR51P1P OR51S1
OR51T1 OR52A1 OR52B3P OR52B5P OR52B6 OR52D1 OR52E4 OR52Q1P OR52V1P OR52Z1 OR55B1P OR56A4 OR56B3P OR5AN1 OR5BL1P OR5BQ1P OR5BS1 OR5C1 OR5H14 OR5M2P OR5M5P OR5M6P OR5P1P OR5T1 OR5W1P
OR6C4 OR6C64P OR6C69P OR6C75 OR6C7P OR6F1 OR6J1 OR6K3 OR6K4P OR6L2P OR6M2P OR6M3P OR6P1 OR6R1P OR6S1 OR6T1 OR6U2P OR7A19P OR7A5 OR7E109P OR7E129P OR7E14P OR7E158P OR7E162P OR7E19P
OR7E22P OR7E23P OR7E24 OR7E25P OR7E35P OR7E36P OR7E38P OR7E47P OR7E85P OR7E91P OR7E99P OR7M1P OR8A1 OR8B6P OR8B8 OR8D1 OR8F1P OR8G3 OR8H2 OR8T1P OR9G2P OR9K1P OR9Q1 OR9R1P ORAI1
ORAI2 ORAI3 ORC1 ORC2 ORC3 ORC4 ORC5 ORC6 ORM1 ORM2 ORMDL1 ORMDL1P1 ORMDL2 ORMDL3 OS9 OSBP OSBP2 OSBPL10 OSBPL10-AS1 OSBPL11 OSBPL1A OSBPL3 OSBPL5 OSBPL6 OSBPL7
OSBPL8 OSBPL9 OSBPL9P3 OSCAR OSCP1 OSER1 OSER1-DT OSGEP OSGEPL1 OSGEPL1-AS1 OSGIN1 OSGIN2 OSM OSMR OSR2 OST4 OSTC OSTCP2 OSTF1 OSTM1 OSTM1-AS1 OSTN OTOF OTOG OTOGL
OTOP1 OTOP2 OTOP3 OTOR OTP OTUB1 OTUB2 OTUD1 OTUD3 OTUD4 OTUD5 OTUD6B OTUD6B-AS1 OTUD7A OTUD7B OTULIN OTULIN-DT OTULINL OTX1 OTX2 OTX2-AS1 OVAAL OVCA2 OVCH1 OVCH2
OVGP1 OVOL1 OVOL1-AS1 OVOL2 OVOL3 OVOS2P OXA1L OXA1L-DT OXCT1 OXER1 OXGR1 OXLD1 OXNAD1 OXR1 OXSM OXSR1 OXT OXTR P2RX1 P2RX3 P2RX4 P2RX5 P2RX5-TAX1BP3 P2RX6 P2RX7
P2RY1 P2RY10 P2RY11 P2RY12 P2RY13 P2RY14 P2RY2 P2RY6 P2RY8 P3H1 P3H2 P3H2-AS1 P3H3 P3H4 P4HA1 P4HA2 P4HA3 P4HA3-AS1 P4HB P4HTM PA2G4 PAAF1 PABIR1 PABIR2 PABIR3
PABPC1 PABPC1L PABPC3 PABPC4 PABPC4L PABPC5-AS1 PABPN1 PACC1 PACRG PACRG-AS1 PACRG-AS2 PACRG-AS3 PACRGL PACS1 PACS2 PACSIN1 PACSIN2 PACSIN3 PADI1 PADI2 PADI3 PADI4 PADI6 PAEP PAF1
PAFAH1B1 PAFAH1B2 PAFAH1B2P2 PAFAH1B3 PAFAH2 PAG1 PAGE4 PAGE4P1 PAGR1 PAH PAICS PAIP1 PAIP1P1 PAIP2 PAIP2B PAK1 PAK1IP1 PAK2 PAK3 PAK4 PAK5 PAK6-AS1 PALB2 PALD1 PALLD
PALM PALM2 PALM2AKAP2 PALM3 PALMD PALS1 PALS2 PAM PAM16 PAMR1 PAN2 PAN3 PANDAR PANK1 PANK1-AS1 PANK2 PANK3 PANK4 PANO1 PANX1 PANX2 PANX3 PAOX PAPLN PAPOLA
PAPOLB PAPOLG PAPPA PAPPA-AS1 PAPPA2 PAPSS1 PAPSS2 PAQR3 PAQR4 PAQR5 PAQR5-DT PAQR7 PAQR8 PAQR9 PAQR9-AS1 PARAIL PARD3 PARD3B PARD6A PARD6B PARD6G PARD6G-AS1 PARG PARGP1 PARK7
PARK7P1 PARL PARLP1 PARLP2 PARM1 PARM1-AS1 PARN PARP1 PARP10 PARP11 PARP11-AS1 PARP12 PARP14 PARP15 PARP16 PARP2 PARP3 PARP4 PARP4P2 PARP4P3 PARP6 PARP8 PARP9 PARPBP PARS2
PART1 PARVA PARVB PARVG PASD1 PASK PATE2 PATE4 PATJ PATL1 PATL1-DT PATL2 PATZ1 PAWR PAWRP1 PAX2 PAX5 PAX6 PAX7 PAX8 PAX8-AS1 PAXBP1 PAXBP1-AS1 PAXIP1 PAXIP1-DT
PBDC1 PBK PBLD PBRM1 PBX1 PBX1-AS1 PBX2 PBX3 PBX4 PBXIP1 PC PCA3 PCARE PCAT18 PCAT19 PCAT4 PCAT5 PCAT7 PCBD1 PCBD2 PCBP1 PCBP1-AS1 PCBP2 PCBP2P3 PCBP3
PCBP4 PCCA PCCB PCDH1 PCDH10 PCDH10-DT PCDH12 PCDH15 PCDH17 PCDH18 PCDH19 PCDH7 PCDH8 PCDH9 PCDH9-AS2 PCDHA11 PCDHA7 PCDHAC1 PCDHAC2 PCDHB1 PCDHB1-AS1 PCDHB14 PCDHB15 PCDHB16 PCDHB2
PCDHB7 PCDHB8 PCDHGA11 PCDHGA12 PCDHGA2 PCDHGA3 PCDHGA4 PCDHGA5 PCDHGA7 PCDHGA8 PCDHGA9 PCDHGB1 PCDHGB6 PCDHGB7 PCDHGB8P PCDHGC3 PCDHGC4 PCED1A PCED1B PCED1B-AS1 PCF11 PCGF1 PCGF2 PCGF3 PCGF3-AS1
PCGF5 PCGF6 PCID2 PCIF1 PCK1 PCK2 PCLAF PCLO PCM1 PCMT1 PCMTD1 PCMTD2 PCNA PCNP PCNT PCNX1 PCNX2 PCNX3 PCNX4 PCNX4-DT PCOLCE PCOLCE-AS1 PCOLCE2 PCOTH PCP4
PCP4L1 PCSK1 PCSK2 PCSK4 PCSK5 PCSK6 PCSK6-AS1 PCSK7 PCSK9 PCTP PCYOX1 PCYOX1L PCYT1A PCYT1B PCYT1B-AS1 PCYT2 PDAP1 PDCD10 PDCD11 PDCD1LG2 PDCD2 PDCD2L PDCD2P1 PDCD4 PDCD5
PDCD6 PDCD6IP PDCD6IPP2 PDCD7 PDCL PDCL2 PDCL2P2 PDCL3 PDE11A PDE1A PDE1B PDE1C PDE2A PDE2A-AS1 PDE3A PDE3B PDE4A PDE4B PDE4C PDE4D PDE4D-AS1 PDE4DIP PDE4DIPP6 PDE5A PDE6A
PDE6B PDE6C PDE6D PDE6G PDE6H PDE7A PDE7B PDE7B-AS1 PDE8A PDE8B PDE9A PDF PDGFA PDGFA-DT PDGFB PDGFC PDGFD PDGFRA PDGFRB PDGFRL PDHA1 PDHA2 PDHB PDHX PDIA3

Factor: GATA2 (GATA binding protein 2)
